# Med23 (mediator complex subunit 23) (part 1 of 2)

Organism: Mus musculus
Source: TFLink, small- and large-scale evidence

Targets (5311):
Atp5f1d, Fzd10, BC025920, Bpifa2, Fnbp4, Zfp276, Slc71a2, Scg2, Babam1, Cdca2, Cd209e, Foxo1, Odr4, Psmg1, Esr1, Fbrsl1, Phf23, Sema3b, F8, Vsir, Pik3r2, Col4a1, Ift56, Mtfp1, Pdgfc,
Bid, Ss18l2, Mta2, Ubc, Rdm1, Gga2, Zfp646, Slc17a9, Srd5a3, Emc4, Piezo1, Zfand5, Drd3, Slit2, Mbtd1, Atp9a, Or8b37, Myzap, Mrpl17, Dot1l, Prrg2, Dmtn, Slc39a11, Gzf1, Alkbh6,
Gps2, Trgc4, Pinlyp, Cep135, Ttc28, Itpr2, Trim62, Cog3, Tubb4b, Scyl1, Sfxn4, Aftph, Xpo1, St6galnac1, Phf21a, Eln, Natd1, Acin1, Atg4b, Fam47e, Naf1, Gdf7, Psmd3, Akr1b7, Top3b,
Rrp1, Ptpn22, Nodal, Parva, Pelp1, Cnnm3, Adra1b, Tdp2, Krt25, Nfyc, Pebp4, Adgra2, Phxr2, R3hdm2, Foxj2, Mtmr6, Kansl3, Cmc2, Esyt2, Fcgbpl1, Mtnd6, Rai14, Nbr1, Cntn2, Hsd3b7,
Traj30, Commd6, Bad, C2cd4b, Abr, Fbxo36, Parp8, Ccdc15, Pld1, Lepr, Sms, Shroom3, Smo, Trmt5, Cyp2b23, Pcf11, Ccdc163, Maip1, Ift70a1, Psmd8, Exosc7, Rangap1, Pdyn, Frmd5, Lrrc75b,
Parp14, Mycl, Ipo9, Megf9, Cimip5, Taf1d, Ddx41, Spmip7, Mrpl13, Cep131, H2-M5, Fntb, Fgd4, Adamts4, Il6st, Zfp710, Gpr65, Iqce, Anapc15, Hnrnpul1, Ranbp17, Lypla1, Zfp11, Cdk2, Vps52,
Zfp414, Art5, Slc41a2, Trpv3, Rnf43, Scrn2, Usp15, Ucp2, Zdhhc18, Coq8b, Clstn2, Csnk1e, Slc25a38, Arhgef15, Trpc4ap, Rnd2, Igf2bp3, Slc25a19, Gm20509, Rusf1, Prr33, Fhad1, Surf1, Mgat5b, Sec31b,
Ptpn4, Krtcap3, Fez1, Defb23, Lmtk3, Ndufa7, Brf2, Mcph1, H2ac4, Pdzd9, Lrrc8b, Mpzl3, Rbm39, Fam53c, Gabrb1, Gimap8, Lsm5, Cab39, Rnf114, Tsen2, Rasgrp1, Pard3, Kcnab3, Ubxn7, Ica1l,
Gm5111, Tmem52, Pgam1, Or52e5, Sesn2, Dnali1, Ddc, Frrs1l, Jag2, Mllt1, Spata13, Dclre1a, Cox6c, Spmip11, Teddm2, Zbtb8b, Milr1, Cep72, Thoc6, Fbxo33, Slc38a6, Eml1, Ankdd1b, Fanci, Hoxd9,
Ctnnd1, Mrps18b, Noct, Gtpbp1, Septin9, Poglut1, Mkrn1, Tdp1, Sez6l2, Pid1, Ric3, Gfod1, Ubtd2, Coch, Elf5, Palld, Gins1, Nhlrc2, Magi1, Top1mt, Serpine2, Anapc2, Fgf16, Osbpl1a, Prr11,
Plcb1, Eqtn, Traf6, Churc1, Erlec1, Frmd6, Slc6a16, Zyg11b, Tbp, Ark2c, Dock10, Rpgrip1l, Rpl39l, Lrrc24, A630001G21Rik, Taco1, Ppm1g, 4930524J08Rik, Gne, Tyw5, Itprip, Fem1a, Tbx4, Smg6, Fos,
Arhgap4, Phykpl, Slc25a23, Chd7, Bak1, Eef1akmt4, Rps8, Scnn1a, Nkx2-9, Tex44, Mab21l1, Micos10, Glis3, Glce, Ndufs1, Hmg20a, Dnttip1, Csgalnact1, H2ac11, Lhfpl7, Nxn, Cstf2t, Plekha6, Ppp1r1b, Ppp1r10,
Thrap3, Dcaf11, Zfp963, Ripk3, Ago3, Zfp451, Cpne9, Lamtor3, Cep76, Boc, Ubl4a, Cnn2, Sars2, Dse, Ablim2, Il17rc, Zfp708, Nfs1, Sdha, Tpo, Fa2h, Cox10, Calu, Luzp1, Lrif1,
Fam120a, Krabd3, Zfp592, Mtmr11, Eefsec, Pbx4, Pals2, Tspoap1, Mki67, Snrnp40, Col26a1, Morc1, Carinh, Gtsf1, Tas2r40, Hace1, Ube2i, Ccdc77, Cep95, Ceacam18, Smpd5, Fzd2, Srsf3, Coro7, Tgfb2,
Zfp764l1, Chrm4, Xrn1, Tomm22, Bloc1s1, Bcl2l15, Cimip4, Eif1ad, Emc6, Arhgef3, Bach2, Zmym6, Tkt, Lrp12, Gng13, Wnk1, Anapc4, Ccz1, Pde4d, Eml2, Elovl7, Gstm7, Txnip, Ccdc121rt3, Gm9936,
Prcc, Rbbp4, Zfand3, Rpl4, Rpgrip1, Pus1, Bdnf, Nr2e1, Radil, Itga9, Cacnb2, Col2a1, Itga5, Pstk, Dohh, Tank, Dusp19, Pex3, Dnmt3a, Ak7, Lyl1, Hsp90b1, Dcph1, Sun3, Klhl22,
Dazap1, Adgrl3, Nlrp4a, Daglb, Nsrp1, Runx3, Stox1, Marchf5, Asphd2, Gtpbp10, Pan3, Supt5, Mycn, Adamts20, Ttf2, Rdh5, Rbpj, Uggt1, Fgf11, Sik3, Zfp981, Npl, Gtf2h4, Or52e15, Arhgap21,
Or5b3, Ammecr1l, Numa1, Fbxl9, Nt5m, H2ac8, Or51i2, Nfil3, Pi4kb, Myh9, Pdia6, Trappc3, Uap1l1, Smpd2, Mindy3, Elfn1, Tmbim4, Wdr41, Ddhd1, Crip2, Nfkbil1, Gjc1, Phip, Gmip, Pam16,
Ank2, Pdik1l, Cd2, Coq7, Baz2b, Cd177, Cpne6, Kdm8, Gar1, Zbtb7b, Card9, B4galt6, Trmt13, Arpc5, Armc2, Dars1, E2f4, Cdc14a, Zfp358, Arl10, Nup50, Ing5, Rab21, Tff2, Csde1,
Rnf19b, Ptprc, Dennd5a, Gtf3c6, Srr, Ascl1, Gm20604, Prss41, Six1, 2210418O10Rik, Zfp217, Ext2, Col13a1, Spaca7b, Timm13, Fmnl1, Crybg2, Lcor, Mmp11, Zbtb24, Degs1, Nrros, D630039A03Rik, Mitd1, Rhoc,
Mfsd6l, Ubb, Foxn3, Sec22a, Slc2a5, Phkg2, Zfp260, Zfand1, Spata31d1d, Baz1b, Tbc1d24, Usp47, Arhgap31, Tpk1, Katnbl1, Eif4e, Lama4, Cdk5rap3, Ptms, Pex5, Pcdhb7, Klf4, Fmod, Capn5, Acox3,
Hspb3, Peli1, Hmox2, Usp2, Rtn2, Rsbn1l, Pou3f2, Hook3, Pde3b, Hexd, Pecam1, Mcrs1, Rpl28, Stag2, Hgfac, Clk2, Nvl, Gprin3, Ttll10, Zfp956, Ttc24, BC024978, Ugdh, Cfap69, Ap2b1,
Dux, Sh2b1, Shox2, Rc3h2, Mphosph9, Nt5c3, Fbxo8, Mtnd4l, Foxj3, Zfp637, Septin1, Mapre3, Dync2h1, Dido1, Gpc4, Aqp5, Afdn, Plxna2, Mroh2a, D630036H23Rik, D3Ertd751e, Aph1b, Dnajb6, Jmjd1c, Lemd3,
Vmn1r87, Hnrnpdl, Prkag1, Sytl2, Trp53, Gtf2f2, Stat5a, Traf3ip2, Slc5a3, Slc4a2, Trank1, N4bp1, Taok1, Strip1, Mgat4a, Stk35, Atp11a, Ggcx, Fam174c, Uhrf1, Fpr2, Rabgap1, Limk2, Vezf1, Slc35g1,
Ddx49, Nudcd3, Wdr75, 4933406P04Rik, Cct3, Fam171a1, Cast, Ppfia3, Pnn, Snrpa, Ywhaz, Cdkn1a, R3hcc1, Taf8, Prps1, Zup1, Pdcd4, Prr22, Thumpd3, Insyn1, Tubb2a, Mtcl1, Ski, Mthfd2l, Slc25a22,
Ccdc86, Parp3, Ppp2r2d, Glul, Rbpms, Por, Ttbk2, Cxadr, Unc50, Gm11175, Dnah10, Sectm1b, Ankrd16, Mcm3, Dbf4, Col1a1, Tsc22d1, Cdca7, Tsacc, Chd4, Ggnbp2, Map2k2, Napepld, Prdm15, Ccar2,
Psmg2, Cldn18, Rpl27, Mrpl33, Rnf123, Map6, Prkci, Cisd3, Mark2, Slc29a1, Cfap74, Srrt, Epha7, Mfap3, Thg1l, Tspan5, Zfp40, Akip1, Trip4, Rimklb, Eif3l, Zfp273, Nrg2, Dnaaf1, Bambi,
Pramel7, Agk, Art2b, Rab27a, Impa1, Dusp23, Fat1, Stard13, Utp18, Stxbp2, Tekt1, Trip6, Rpl18a, Tmeff2, Cldn12, Gpatch4, Ltbp1, Unc13b, Ccnyl1, Fam117a, Slc23a2, Epc1, Sfr1, Kcnd3, Cltc,
Trmo, Mc3r, Sergef, St6galnac2, Fam149a, Chtf8, Gars1, Eif4enif1, Akr1cl, Atp7a, Cep104, Cers5, Taf11, Zfp712, Zeb1, Prdm14, Usp11, Naxd, Shd, Ier2, Sesn1, Katnal1, Bbc3, Btbd6, Mical2,
Eya4, Abca8b, Notch4, Zdhhc16, Slc16a6, Ets2, Klf10, Spata6l, Relb, Ppid, Vgf, P2rx5, Rexo4, Papola, Adgrl1, Epn3, Limch1, Rho, Cgnl1, Grid2ip, Ugt1a10, Csnk1d, Ap3m1, Sp2, Lpcat3,
Pbx3, Mrpl35, Bnc2, Aifm3, Dhodh, St7l, Traf3, Cyb5r4, H2-T13, Uaca, Dclre1c, Fh1, Pip4p2, Mapre1, Zfp661, Park7, Lrch1, Dtymk, Hmox1, Fignl1, Topors, Araf, Cc2d2a, Il17rb, Ptprcap,
Tent4b, Lef1, Trbv19, Pla2g2c, Bud13, Mdfic, Rpl38, Ncoa1, Krtap29-1, Pgap6, Gnptg, Ncoa5, Hap1, Opcml, Frmd4b, Kif1a, St3gal6, Pagr1a, Celf2, Lpo, Mctp1, Cdc42se2, Src, Nebl, Exosc2,
G430095P16Rik, Pdk1, Efcab11, St6galnac3, Kcnq5, Enah, Smad2, Pgap4, Akap7, Csnk1g1, Nr2c2, Lamp1, Tcp11l1, Dnajc13, Coq8a, H2ac6, Srcap, Irx2, Iftap, Scamp4, Tgif1, Zfp462, Rnf169, Rsrc1, Alg3,
Shank1, Faap100, Bfar, Rpl13a, Cds2, Stk24, Vma12, Pex13, Ncoa2, Atxn1, Luc7l3, Lfng, Prkag2, Aurka, Spag11, Klhl23, Commd1, Ptpn5, Ctsc, Rgs20, Il20rb, Otol1, Cfl2, Mllt3, Srbd1,
Fblim1, Sulf1, Rgl1, Shkbp1, Endod1, Arhgef39, Zfat, Cyp46a1, Cdk19, Rnf2, Fastkd1, Ttc13, Kpnb1, Rhebl1, Snapin, Hmgn1, Chmp4b, Helq, Hhatl, Lck, Cyrib, Nemp2, Mtrex, Gabra2, Phc2,
Chd3, Prcp, Phtf1, Lysmd1, Kcna5, Lrp4, Vamp2, Bach1, Ech1, Usp45, Nadsyn1, Slc66a2, Dtnb, Snap23, H3-3a, Pdcd2, Pcdhb9, Abat, Utp6, Nmnat2, Tmem178b, Ccdc61, Trpm7, Or8g21, Yjefn3,
Cnot9, Fgd6, Pmm2, Thap1, Hspa14, Phf3, Adam17, Slbp, Mmaa, Yaf2, Tgfbi, Sycp2l, Daxx, Tmub1, Sgf29, Clec4g, Pax9, Pla2g6, Plxnb1, Zfp583, Ccdc180, Trbj2-7, Sardh, Usp48, Slc35f5,
Tssk5, Dcaf17, Gm10762, Setx, Hic2, Rbm4, Hypk, Cfh, Crybg1, Mymx, Tnfaip3, Ubqln1, Brox, Cd37, Hagh, Rnf157, Col8a2, Tacr2, Elp1, Kctd3, Nek1, Srrm4, Prorp, Rcan1, Ggt1,
Mettl23, Pus10, Bin2, Atp2c1, Abce1, Tgfa, Scmh1, Efcab12, Cyct, Fcho2, Xrcc6, Unc13a, Adat3, Pgm2, Bcorl1, Dr1, Vamp4, Smarcb1, Pdxp, Usp38, Nckap1, Pigp, Elp6, Vopp1, Igfbp4,
Gigyf2, Timm44, Pam, Evc2, Klhl17, Stxbp5l, Crmp1, Spink10, Sirt1, Grik4, Wdsub1, Wwc2, Acer3, Pramel1, Cep83, Poli, Nup155, Syt2, Lsr, Sco1, Eri3, Ciz1, Pacs1, Pkd1, Prdx2,
Gng10, N4bp2, Prdm10, Mb, Cep63, Fbh1, Ptpn20, Dpm1, Efcab6, Tmem41b, Mlf2, Aktip, Lasp1, Glipr1l1, Fgb, Pcmtd1, Itgb3bp, Xndc1, Ctnna3, Cthrc1, Lrig2, Gm17622, Hexim2, Dgke, Tjp1,
Pramel13, Pdcd2l, Comp, Rpl19, Ddx39b, Edaradd, Cdc42ep3, Tfg, Kcnc1, Lima1, Mknk2, Tet1, Bub3, Dhx32, Btbd18, Gbp5, Myo15b, Nfkbiz, Adamtsl2, Hp1bp3, Sptbn1, Abca14, Mapk10, Stxbp5, Ppib,
Xpo6, Ccdc92, Map3k4, Proser1, Msl2, Ncf4, Vamp1, Lrrc8a, Nfkb2, Plekhg5, Rab37, Evi5, Cdnf, Thsd7a, Rgs11, Npepl1, Cenatac, Vpreb1a, Krt9, Lrp11, Upf1, Nsun4, Hspa9, Arf1, Apbb2,
Eef1g, Cebpzos, Dnajc21, Sdhaf1, Ddx56, Gdpd4, Xrcc2, Nkx1-2, Ubxn2a, Uroc1, Exosc4, Mtnd4, Entpd1, Snx1, Asb15, Npcd, Dna2, Glt6d2, Lratd2, Zfp446, Zmat4, Tchp, Or56b34, Trim6, Dctd,
Dnmt3l, Zfp319, Kif11, Tmem163, Dph5, Atp5f1e, Dtx1, Ifi35, Zfp950, Mtmr14, Tmem248, Mdn1, Pou2f2, Rasal1, Nop58, Efhb, Tmem106c, Fgf1, Zfp536, Mrpl48, Drc1, Il12rb2, Zfp768, Canx, Srrm3,
Senp7, Psmc6, Mapk3, Gadl1, Flg, Cdkn2aip, Rfxap, Slc26a10, Rplp2, Srgap2, Cops7b, Pitx2, H1f0, Fam187a, Mettl5, Ighv6-3, Slc25a25, Nars1, Ss18l1, Uba7, Samd14, Ash1l, Cacng7, Pygo1, Nav1,
Piwil1, Clic4, Tec, Clec16a, Ppm1h, Tmem209, Nynrin, Rab8a, St6gal2, Itpr3, Per1, Smim10l2a, Tpbg, Ric8a, Ube2l3, Ahcy, Cic, Atp5mf, Galk2, Zcchc2, B4galt1, Vars1, Rmdn3, Lgalslb, Pcsk4,
4930518I15Rik, Art3, Rrp36, Ppfia4, Ly6k, H2bc4, Tle5, Ino80b, Mfsd2b, Nkx2-2, Esr2, H2az2, Washc4, Ppp1r18, Hcn1, Pde4b, Rnf38, U2surp, Larp7, Rb1, Kyat3, Apba2, Copg2, Mapkapk5, Prrx2,
Mtfr1, Htra2, Siva1, Rap1gap, Ccdc59, Rsrp1, Pkn3, Gnb2, Actn1, Cep57, Magohb, Fgl2, Fam78a, Ube2e2, Selenot, Cdc37l1, Gnat3, Diaph3, Rpl23, Sco2, Fhod1, Eif3i, E130114P18Rik, Tmem234, Ccdc18,
Spata31d1e, Sec24d, Nrxn1, Or51h7, Atn1, Fgfr3, Hcfc1r1, Gm20708, Cdk14, Nutf2, Rogdi, Ezh2, Apba3, Slc45a1, Pak1ip1, Kcnc3, Gm10961, Mgat4b, Smad5, Pnisr, Tnip2, Ptprg, Rassf7, Emid1, Zfp667,
Mcmdc2, Shisa6, Smarca5, Zfp683, Rhobtb1, Slc39a6, Txndc9, Card14, Arhgap22, Taf5l, Epb41l4b, Setd1b, Cmklr1, L1td1, Col4a2, Fbxo46, Zwilch, Zfp54, Rcc1l, Fbxl20, Rapgef2, Irak3, Apol6, Rnf138, Pdcd5,
Zfp422, Cpsf3, Plec, Spata20, Atg13, Arhgef28, Plp1, Pcgf5, Alg1, Abca3, Pou5f1, Ubn2, Rpsa, Phospho1, Ddx50, Ulk4, Osbpl8, Srsf6, Racgap1, Slc37a1, Prcd, Pdzk1ip1, Ikzf3, Tfdp2, Trim47,
Ndufa9, Zfhx2, Rab18, Npat, Dnajc19, Igf2bp2, Hnrnpab, Arap1, Dbil5, Gm21738, Nuak1, Ccdc43, Pank3, Mfn1, Tmem41a, Parvb, Alkbh4, Akr1b1, Mterf3, Hmgb2, Fosb, Klhl29, Il10rb, Pcif1, Sympk,
Ptges3l, Lamb1, Mprip, Tenm3, Cdk1, Fyn, Pop5, Cdc42bpg, Mt-Cyb, Ntf3, Acap1, Rpl12, Ocm, Dxo, Lrp8, Ddx17, Celf1, Tulp1, Gsap, Ndufb4, Sgtb, Bud23, Nck1, Chtf18, Igfbp2,
A730049H05Rik, Ramacl, Cnih4, Ubap2l, Vax2, Zfp61, Spag4, Zfp41, Ywhaq, Impdh1, Chsy1, H2ac7, Afg1l, Tmem130, Dennd4a, Rad21, Ap2m1, Eif1ad10, Slc25a1, Mcrip1, Inhca, Scaf4, Cdca5, Yme1l1, Erbb2,
Man1b1, Ifitm1, Senp3, Rnf8, Top2a, Or2r2, Lmo2, Gnai1, Prkab1, Nlrp6, Crem, Tafa4, Dixdc1, Trim37, Cd46, Cplane2, Mrps35, Med7, 9130213A22Rik, Eif5b, Or2k2, Ddx19a, Cyb5r1, Inf2, Ncan,
Polg2, Wdr38, Clcn1, Kif20a, Dip2b, Snrnp70, Galnt2, Rhog, Foxp1, Wapl, Dctn1, Cryzl1, Rps16, Ighv2-6, Ppm1m, Cemip, Upp2, Tigit, Carmil1, Cox15, Zfp948, Ccdc73, Gpaa1, Tenm4, Eif2a,
Apmap, Nudt19, Tipin, Tuba1b, Elmo1, Tbc1d13, Sh3glb2, Zfp36, Rabgap1l, Ehd2, Hpdl, Cul4a, Pi4ka, Mnt, Ces1c, Tab2, Polr2b, Ccdc62, Krcc1, Aebp2, Cuedc1, Rln3, Rasa2, Pogz, Slc4a1ap,
Pdhx, Fscn1, Dusp6, Gpr107, Tmem214, Lrwd1, Ddx1, Nobox, Stoml2, Zfp268, H2ac22, Vrk3, Slc11a2, Gm10645, Hadha, Rnf170, Zfp60, Nfic, Icam1, Patz1, Cul5, Pds5b, Itfg2, Mrpl14, Letm1,
Tex29, Gpi1, Egln2, Wnt9a, C1qtnf12, Cse1l, Fam124b, Tlx3, Ttc3, Zmym3, Mbd3l1, Upk2, Chek2, Obsl1, Mien1, Hpca, Slc38a3, Oaz2, 2410002F23Rik, Tshb, Dtx3, Srp68, Drap1, Metap1, Usp35,
Cpsf1, Hc, Parg, Tyw3, Or8k21, Zfp36l2, Cdan1, Smpd4, A730061H03Rik, Slc25a29, Mynn, Bclaf1, Cryz, Decr1, Pbx2, Naa11, Rcc1, Zfp385c, Lgals1, Fbxl14, Tpi1, Mapk14, Timeless, Mia2, Zbtb35,
Dcaf5, Eif5a, Habp2, Gipc3, Nectin3, Ttn, Ift122, Bok, Smg8, Ppp2r5a, Shisa7, Dctn6, Dph2, Eipr1, Tent5c, Tmem179b, Rab31, Lrrc46, Prss21, Cops8, Amotl2, Lancl2, Ppp1r8, Zfp759, Tle3,
Tfap2b, Nppb, Mtdh, Nhlh2, Otud1, Thbs1, Clrn1, Zbtb8os, Sowahb, Mtres1, Rb1cc1, Gabrg3, Zfp784, Lrrc41, Slc25a40, Pgrmc2, Atp10d, Col5a2, Gtf2ird2, Hspe1, Gadd45b, Hepacam, Gmeb2, Qng1, Timp4,
Ift46, Adsl, Zfas1, Vmn2r2, Fundc2, Rit2, Elavl4, Shprh, Serpinb5, Sfpq, Nrsn1, Morf4l2, Pfn2, Unkl, Gramd1c, Stac3, Hoxc9, Gan, Thtpa, Lrpprc, Med26, Cdkal1, Taf9, Litaf, Pycr1,
Upp1, Gadd45g, Gm9978, Scg3, Muc4, Hsph1, Fer, Maea, Pex6, Commd3, Cnot10, Creld1, Qars1, Grip2, Cobll1, Ccdc171, Kcnt2, Hmgxb4, Ank3, Atg14, Plk1, Dusp11, Rps27, Cyb5b, Ssrp1,
Neurod6, Exosc10, Dstyk, Gmeb1, Pitx3, H1f9, Tmem116, Lmbrd1, Wdr36, Gm2a, Toe1, H13, Atg9b, Ublcp1, Efr3b, Apoe, Rnpepl1, Kat6b, Zfyve9, Cdc123, Gm20721, Nsmce2, Syce1, Sema6b, Fgd5,
St18, Septin7, Dmtf1, Psmd6, Eif3g, Ptges3, Kcnj12, Sipa1, Tcirg1, Celsr1, Wdr37, Mas1, Smarcd2, Pold1, Ubap2, Git2, Rabep1, Gm3625, Sharpin, Rcbtb2, Tff1, Elovl6, Cstdc2, Plcb4, Rasal2,
Nlrp4f, Mgat5, Adk, Lias, Slc50a1, Arih1, Ttc14, Rab12, Brdt, Usp10, Pramel6, Chd6, Pigo, Clcn2, AU018091, Tbr1, Tlcd2, Prr23a1, Cd34, Hoxb3, Mindy1, Tedc2, Akt1, Vmn1r231, Prkar1a,
Tcf4, Fes, Slc36a2, Mical3, Tgif2, Gm20532, Zbtb38, Skida1, Hspb6, Cd276, Swi5, Rnf32, Morc2a, Mbnl1, Ankrd34b, Smarcal1, Phf14, Cep85, Lrp2bp, Hormad1, Sfrp5, Rragc, Mettl13, She, Tax1bp1,
Prkd3, Dhx8, Lgals9, Stx11, Nabp1, Dpy19l1, Armcx4, Map1a, Sppl2b, E130116L18Rik, Srsf11, Tmem260, Sirt7, Zfp524, Shc1, Mrpl23, Pax6, Bcl7b, Aplp1, Cd36, Timm17a, Xpnpep1, Sgip1, Gm5468, Dlg5,
Vps25, Paip2, Lifr, Rac3, Lvrn, Vipas39, Kctd10, Spart, Fbxl5, Thada, Tac2, Tram1, Cdc42se1, Dpp4, Dlgap3, Mmp23, Creb1, Fgfr1op2, Stk31, Dnase2a, Spryd3, Gm9958, Maneal, Aldoc, Tbl3,
Nutm1, Mst1, Tardbp, Tmed3, Gabpb1, Snapc5, Zfp219, Depdc1a, Pttg1ip, BB014433, Nbas, Acadm, Gphn, Srsf4, Ifngr2, Slc28a3, Ggps1, Ears2, Serinc3, Npas4, Scamp1, Adgre5, Igf2r, Prpf4, H2ac21,
Or14c43, Psmd13, Tmpo, Abca17, Mapk8ip1, Cndp2, Map6d1, H2bc3, Ibsp, Foxn2, Mettl25, Cmtr2, Fam135a, Trub2, Syne2, Asic2, Sf3a2, H2-Q7, Acot8, Sema3f, Abca4, Gm27029, Hephl1, Rpl21, Ighv5-4,
Ptpn12, Slc72a1, Rps18-ps6, Aldh7a1, Rapgefl1, Chek1, Trappc4, Myo5b, Ajuba, Sde2, Tacc2, Txn1, Fam110a, Srprb, Gdpd1, Tsen54, A230072I06Rik, Pja2, Pabpn1, Gfi1b, Agap3, Aloxe3, Psip1, Pibf1, Traf3ip3,
Sorbs2, Pjvk, Ndufb5, Bmf, Tbc1d14, Paf1, Tef, Usb1, Zfp526, Ints12, Mdga1, Acot11, Mov10, Rnf14, Nsd3, Svopl, H2ac15, Pts, Ssbp3, Amd1, Hopx, Kctd18, Arid1a, Tnrc18, Scn4b,
Ccnd3, Fam171a2, Ube2j1, Pxn, D130052B06Rik, Atosa, Aida, Ptgir, Peak1, Asb10, Cdh18, Syne3, Fimp1, Cyb561d2, Palm3, Lekr1, Zfp27, Mllt11, 6820408C15Rik, Slc43a3, Ppp1r13b, Gcn1, Tsc2, Zfp874b, Prss38,
Ikbip, Ebpl, Prune1, Cfap65, Ankrd13a, Cdkn2d, Cdhr5, Wdr7, Bbs5, Arhgef1, Lcn11, Bcas2, Tubgcp6, Mtf1, Gmpr, Nabp2, Atp5mc3, Zfp518b, Naa15, Prss8, Tmed5, Ahdc1, Lpp, Or13e8, Mmp17,
Mettl8, Raf1, Plekha3, Tasor2, Actr2, Ccm2, Tmem63b, Aldh9a1, Grid2, Atf1, Agpat1, Atp6v0a4, Wdr4, Ireb2, Zfp493, Ubxn10, Myo18b, Ssna1, Kansl1, Vps9d1, Fam169a, Clk4, Paox, Khk, Slc30a7,
Noxo1, Fam168b, Cd2bp2, Cflar, Sel1l3, Mrpl58, Zbp1, Casp3, Gnl3l, Pex11g, Chd9, Niban2, Eng, Cnot7, Acaca, Dgkq, Fam204a, Fubp1, Pds5a, Ccdc83, Cops2, Ap2a1, Gm10722, Xpo5, Rere,
Mapk8ip2, Znfx1, Rab22a, 2010109A12Rik, Eapp, Chid1, Fancc, Boll, Ankrd39, Tmem229b, Cox4i2, Dcps, Agbl2, Mpg, Ppp1r14a, Gm10032, AU040320, Erg28, Slc25a12, Frmd4a, Mdm4, Fcho1, Pdgfa, Ankrd2, Cish,
Gm5134, Mroh1, Stk39, Rbsn, Mrps25, Thop1, Ttll12, Clcn6, Mapk12, Csmd1, Pccb, Thra, Dda1, 9030612E09Rik, Rps18, Zfp354b, Tdrd1, Trim9, Hoxa5, Vmn2r9, Itm2a, Qsox1, Zbed6, Psme1, Atm,
Cenpa, Sae1, Uri1, Wdr62, H2bc7, Tmem132d, Cbln1, Zbtb37, Jup, Ptprf, Ogfr, Asxl1, Plekhj1, Ppat, Ampd2, Septin8, Rpl22, Stn1, Diaph1, Map2k7, Qrich2, Chd2, Dok4, A330017A19Rik, Ptpa,
Aqr, Ecsit, Atf2, Fmnl2, Brd3, Pmvk, Dnah1, Amz1, Tmem11, Sec24b, Map3k10, Casp2, Kcnip3, Coq2, Kcng2, Npr2, Cdh23, Bicd1, Or51a24, Urb1, Obox6, Ttyh2, Tab1, Nup107, Mras,
Hcar1, Map3k7, Slc25a16, Rad50, Angel2, Pwwp3a, Med21, Ces2h, Syncrip, Inpp5d, Sgms1, Khdc1c, Tedc1, Zfp185, Tars3, Gtpbp6, Nudt7, Stpg3, Znrf1, Kdm5a, Zfp882, Nab2, Ccdc88a, Pif1, Lrcol1,
Eif4g1, Kcnk1, Plod2, Cfap298, Zc3h4, Cdc25b, Tmco6, Ndufaf7, Ppm1j, Lyg1, Rack1, Zfp850, Spry4, AA474408, Wbp4, Anapc16, Ripply3, Tmem25, Smurf2, Slc22a23, Micall2, Ninj2, Artn, Stk10, Sdhd,
Nfat5, Nbl1, Gm8113, Orai3, Snip1, Tbc1d9b, Lyrm2, Ehmt1, Hspa1b, Tctn3, Matn1, Pomgnt1, St8sia6, Hnrnpul2, Ryr3, Gga3, Rtel1, Myo5c, Ankrd12, Tcta, Wdr77, Fdps, Nup214, Eif4g2, Camta1,
Snapc4, Harbi1, Tesc, Cog4, Dytn, Eif4g3, Mtmr2, Pitpnb, Kiaa1522, Mcemp1, Aco2, Bbip1, Ddx55, Spred2, Gm10717, Eif4a3, Kif3a, Dkk1, Amfr, Med22, Rps6kb1, Elapor2, Mks1, Wasf2, Ecscr,
Tmem221, Gm38392, Aff1, Aip, Bola1, Guk1, Cog5, Dnaaf4, Agbl5, Mpv17, Dnlz, Zfp711, Fgr, Tcte2, Trpc6, Nfyb, Or9g8, Ryk, Ednrb, Timm21, Ippk, Mapkbp1, Arhgap8, Gid8, Lsm4,
Abl1, Setd5, Tamalin, Mfsd1, Xkr6, Zbed3, Mpzl1, Fundc2b, Lnpk, Lctl, Mutyh, Mzb1, Ankrd28, Hinfp, 3300002I08Rik, Hmces, Ptbp2, Foxa3, Armh3, Hist1h2ap, Tmem144, Cit, Son, Zdhhc4, Cwc25,
Glg1, Neu2, Zfp369, Zfp672, Tbce, Lss, Crtac1, Lrrc74b, Gipc2, Psmb1, B9d1, Sertad2, Peg10, N4bp2l2, Cdc34, Fam178b, Cbarp, Fnbp1l, Naalad2, Slc27a2, Arpc1b, Il10ra, Hps5, Anapc13, Rigi,
Sec23ip, Pick1, Sp140l2, Adar, Mzf1, Plpp1, Sult6b1, Hibch, Airim, Gm21974, Anp32e, Cbs, Slc9a3, Ggnbp1, Fosl2, Usp49, Otud5, Ppil4, Iqsec1, Celsr2, Scara5, Gsr, Ece2, Axdnd1, Inppl1,
Ogfod2, Synpr, Zfp644, Xxylt1, Ssmem1, Cdk16, Ddx51, Actg1, Ank1, Snrpg, Akap10, Zbed4, Chchd3, Krtap15-1, Cdc50a, Topbp1, Hbp1, Muc5ac, Gramd4, Ddn, Neil2, 5730522E02Rik, Arl4a, Tti2, 1810049J17Rik,
Lhb, Adm, Lefty2, Ppp1r37, Ccl25, Cox8c, Slc13a5, Ablim1, Foxo6, Myo15a, Pgbd1, Zfp952, Eva1c, Uqcrh, Atg101, Ms4a4c, Snf8, Gnat1, Mylpf, Triap1, Sun2, Fam43a, Zfp213, Smarcd1, Dnm2,
A830005F24Rik, Ddx20, Kif13a, Trappc12, Noto, Mis18a, Ccny, Pcdhb2, Bfsp2, Tspo, Eny2, Ulk1, Ralgapa1, A930033H14Rik, Rcn3, Gprasp1, Crebrf, Atg7, Pafah1b2, Or13c7d, Akr1b8, Iffo1, Ppp1r14b, Shank2, Syt9,
Dcp2, Mrpl21, Myo19, Stk38, Elp2, Cops7a, Gm826, Alkbh2, Atad3a, Znhit3, Ubxn4, Romo1, Fam174a, Shfl, Tmem38b, Nmt2, Shc4, Zfp397, Hsp90aa1, Slc4a5, Ube2d3, Dnajc16, Rundc3a, Sap25, Trpm8,
Aste1, Alkbh5, Mib2, Khdrbs1, Ddah2, Trim2, Zfp668, Rps6kb2, Them6, Add1, Armc12, Stx6, Ccser2, Slc37a2, Dus4l, Anks1b, Trappc11, Rnaseh2b, Fbxo5, Maml1, Ip6k1, Cchcr1, Nyap1, Vasp, Dync1h1,
Ahcyl1, Tmem120a, St6galnac6, Hdlbp, Catsper1, Madcam1, Dnah7b, Pde7a, Zfp1008, Ugt1a9, Zfp951, Gm14401, Iqcf1, Nktr, Atxn7l1, Ubash3a, Cks1b, Cdk5rap2, Rnf121, Pik3r1, Hmgb1, Pdlim2, Gjb5, Gpr155, Nat10,
Med8, Fam241b, Tjp3, Tmem79, Lmna, Wiz, Ndc80, Poldip2, Tars1, Tcp11l2, Lad1, Etv6, Abhd11, Trib2, Utp3, Gba2, Parp11, Rif1, Snx5, Wwp1, Tsn, Ttc41, Ercc6l, Mex3a, Vkorc1,
Noc4l, Sp3, Ppm1a, Gcat, Nup93, Tmie, Itgb1bp1, Ap3b1, Lrrc8d, Mtg1, Snapc2, H2az1, Col11a1, Gldn, Myh7b, Lrrc4, Armc1, Tut1, Alpk3, Ctbp2, Ccin, Siral2, Agtpbp1, Bpifb4, Svop,
Calcoco2, Gosr1, Zfand2b, Rbm48, Galnt1, Mrpl28, Cyb5rl, Mcf2l, Rps10, Fkbp1a, 4930550C14Rik, Zdhhc12, Or2a56, Brd2, Csrnp3, Lgi4, Hdac4, Ibtk, Get4, Synpo2l, Chpf2, Nhej1, Cdk5rap1, Ccdc169, Klf5,
Rnaseh2c, Pold3, Ppcs, Gm44503, Sumf1, Clec10a, Dhx15, Cavin1, Cep112, Gstcd, Nsfl1c, Mga, B3galt5, Klhdc3, Tex264, Fam120c, Tacc1, Hif3a, Vax1, Ctc1, Iqcf6, Porcn, Kat5, Uba2, Mtmr7,
Pcgf2, Uqcrc2, Acad10, Pprc1, Gss, Dyrk2, Tesmin, Tent2, Huwe1, Pcdhb8, Nedd4l, Golga2, Ripor1, Zfp692, A4galt, Cnga3, Unc5a, Fhip2b, Smc3, Zscan2, Cdca8, Ramac, Hadhb, Wnt7a, B3gnt2,
Mtnd2, Rfx7, Usp50, Npm2, Josd2, Fam162a, Dner, Pcdhgb2, Nle1, Lpar1, Acsm2, Elf2, Mapk6, Polm, Slit1, Hk1, Nphs2, Osbpl10, Polr1a, Gm28036, Golga1, Arid3b, Plekha7, Gnpat, Tbca,
E030030I06Rik, Ppp1cc, Zfp37, Vcpkmt, Fance, Dnajb13, Ddx43, Lmo7, Odad3, Tgoln1, Ccng2, Skil, Sirt4, Zfyve27, Naa10, Mcc, Ptpn21, Pdzd2, Pabpc1, Lrrfip1, Hmcn1, Ppan, Taf4, Hoxa4, Slc2a3,
Xaf1, Wbp1l, Kcne4, Fancg, Lnx2, Rfc4, Acvr1b, Efhd2, Hsd17b13, Actb, Nif3l1, Hadh, Slc30a3, Zfp384, Nsf, Ndufc1, Stard6, Hipk1, Npm1, Lrp6, Rbm47, Rnf213, Cln6, Cisd2, Rwdd1,
Nkiras2, Fstl3, Gfer, Rpl41, Fbxo7, Zswim7, Ldha, Sec22c, Arid3a, Spg11, Slco1c1, B2m, Tnk2, Dnph1, Extl1, Sbno1, Dlx5, Slc38a7, Peg3, Tmtc1, Lrrc75a, Tgfbr1, Tbl1xr1, Pdcd6ip, S1pr1
